Organism: Mus musculus
Source: CellMarker 2.0
Tissue: Liver
Condition: normal

Marker genes (2):
- Foxp3 (forkhead box P3): experiment (PMID 27770236)
- Il2ra (interleukin 2 receptor, alpha chain): reported as CD25; experiment (PMID 27770236)

Cell type: Regulatory T (Treg) cell, Liver
Cell Ontology: CL:0000815
Papers: Notch pathway plays a novel and critical role in regulating responses of T and antigen-presenting cells in aGVHD. Cell biology and toxicology 2016 (PMID 27770236)
